Organism: Schizosaccharomyces pombe
Source: Gene Ontology annotations
Aspect: cellular component
Evidence codes: EXP inferred from experiment; HDA high-throughput direct assay; IBA biological aspect of ancestor; IDA direct assay; IEA electronic annotation; IMP mutant phenotype; ISO sequence orthology; ISS sequence or structural similarity; TAS traceable author statement

Genes annotated directly (40):
- scr1 (DNA-binding transcription repressor, glucose sensing, Scr1): is active in, EXP (existence overlaps cellular response to glucose stimulus) PMID:35924983
- pus1 (tRNA/U2 snRNA pseudouridine synthase Lsp1): is active in, EXP PMID:37939137
- hba1 (Ran GTPase-binding protein Hba1): is active in, IDA PMID:12896976
- rrp16 (rRNA processing protein Rrp16): located in, ISS; IEA
- crs1 (cyclin Crs1): is active in, EXP (existence overlaps meiotic prophase I) PMID:34067465
- rrp6 (exosome 3'-5' exoribonuclease subunit Rrp6): is active in, IDA PMID:20512112
- ekc1 (protein phosphatase regulatory subunit Ekc1): is active in, IDA (existence overlaps mitotic M phase) PMID:12773390
- cdc24 (DNA replication protein Cdc24): is active in, IDA PMID:27729451
- naf1 (snoRNP assembly factor Naf1): is active in, ISO
- pka1 (cAMP-dependent protein kinase catalytic subunit Pka1): is active in, IDA PMID:37788281
- ubp8 (SAGA complex ubiquitin Ubp8): is active in, HDA PMID:20838651 | located in, IEA
- cdc13 (G2/M B-type cyclin Cdc13): is active in, IDA (existence overlaps mitotic prophase) PMID:1699136
- mcl1 (DNA polymerase alpha accessory factor Mcl1): is active in, IDA PMID:12455694
- wee1 (protein kinase Wee1): located in, TAS
- sws1 (SWIM domain-containing Srs2-interacting protein 1): is active in, IDA PMID:16710300 | located in, IEA
- dot2 (ESCRT-II subunit protein Dot2): is active in, IDA PMID:15992541
- sim3 (CENP-A chaperone, NASP family, Sim3): is active in, IDA PMID:18158900; IBA
- dna2 (DNA replication endonuclease-helicase Dna2): is active in, IDA PMID:27729451
- dis3 (3'-5' exoribonuclease subunit Dis3): is active in, IDA PMID:20512112
- imp1 (importin alpha family nuclear import signal receptor adaptor Imp1): is active in, IDA PMID:25963819
- mis20 (protein Mis20): is active in, IDA (existence overlaps mitotic metaphase) PMID:24774534
- ccp1 (CENP-A histone disassembly chaperone Ccp1): is active in, IDA (existence overlaps mitotic cell cycle) PMID:29899117
- mug135 (protein mug135): is active in, IDA (existence overlaps single-celled organism vegetative growth phase) PMID:39485800
- mcb1 (mini-chromosome maintenance complex-binding protein mcb1): is active in, IDA (existence overlaps mitotic cell cycle phase) PMID:21813639
- pla1 (mRNA cleavage and polyadenylation specificity factor poly(A) polymerase Pla1): is active in, IDA PMID:20512112
- spo6 (Spo4-Spo6 kinase complex regulatory subunit Spo6): is active in, ISO
- erh1 (protein erh1): is active in, IDA PMID:23145069
- clp1 (Cdc14 family protein phosphatase Clp1): is active in, IDA (existence overlaps cellular response to oxidative stress) PMID:22918952; IDA (existence overlaps cellular response to hydroxyurea) PMID:22918952; IMP PMID:23297348
- ubp14 (ubiquitin hydrolase Ubp14): is active in, HDA PMID:20838651
- mis19 (protein Mis19): is active in, IDA (existence overlaps mitotic metaphase) PMID:24774534
- ste11 (DNA-binding transcription factor Ste11): is active in, EXP PMID:37788281
- ubp6 (ubiquitin hydrolase Ubp6): is active in, HDA PMID:20838651
- tfg3 (TFIID, TFIIF, Ino80, SWI/SNF, and NuA4 complex YEATS family subunit Tfg3): is active in, IDA PMID:15616156 | located in, IEA
- pab2 (poly(A)-binding protein Pab2): is active in, IDA PMID:20512112
- klp9 (kinesin-6 family microtubule motor protein Klp9): is active in, IDA (existence overlaps mitotic prophase) PMID:19686686; IDA (existence overlaps mitotic metaphase) PMID:19686686; IDA (existence overlaps mitotic anaphase A) PMID:19686686; IDA (existence overlaps mitotic interphase) PMID:19686686; 5 more
- pcn1 (DNA polymerase delta processivity factor): is active in, IDA (existence overlaps mitotic G1 phase) PMID:17304223; IDA (existence overlaps mitotic G2 phase) PMID:17304223; IDA (existence overlaps mitotic M phase) PMID:17304223
- cut15 (karyopherin alpha Cut15): is active in, IDA (existence overlaps mitotic M phase) PMID:9740803
- chk1 (protein kinase Chk1): located in, TAS
- nsk1 (Clp1-interacting, microtubule plus-end binding Nsk1): is active in, IDA (existence overlaps mitotic metaphase; existence overlaps mitotic prometaphase) PMID:21965289
- ccq1 (shelterin complex HEAT repeat subunit Ccq1): is active in, IDA PMID:15546621 | located in, IEA

Genes annotated directly: is active in, IBA (14):
pac1 wip1 srp40 psk1 noc201 rns1 noc202 rhp23 miy1 pli1 bub3 shq1 rnh202 psy2

Genes annotated directly: located in, IEA (17):
- rad2 (FEN-1 endonuclease Rad2)
- mdn1 (midasin)
- rpc34 (DNA-directed RNA polymerase III complex subunit Rpc34)
- sus1 (SAGA complex deubiquitinating submodule subunit, TREX complex subunit Sus1)
- prf1 (RNA polymerase II-associated Paf1 complex protein)
- nmd3 (export adaptor Nmd3)
- sds3 (Clr6 and Rpd3L histone deacetylase complex subunit Sds3)
- eaf1 (RNA polymerase II transcription elongation factor Eaf1)
- ytm1 (ribosome biogenesis protein Ytm1)
- imp4 (U3 snoRNP-associated protein Imp4)
- rpb8 (DNA-directed RNA polymerase subunit Rpb8)
- toa1 (transcription factor TFIIA complex large subunit Toa1)
- bms1 (GTP-binding protein Bms1)
- ppp1 (pescadillo-family ribosome biogenesis protein)
- cnp3 (centromere protein)
- erb1 (WD repeat/BOP1NT protein)
- dep1 (Rpd3L histone deacetylase complex subunit, Sds3-like family protein Dep1)

Further genes annotated to more specific terms (158):
act1, alp13, alp5, arp6, ash2, bdf1, cdc18, cdc45, cdc73, cdk9, cdt1, clr1, clr2, clr3, clr4, clr6, cph1, cph2, crb3, cti6, cul4, dpb2, drc1, ebp1, elc1,
ell1, hif2, hos2, iss1, iss10, laf1, laf2, leo1, lsc1, lsg1, lsk1, mcm2, mcm3, mcm4, mcm5, mcm6, mcm7, mcs2, mcs6, mit1, mmi1, msc1, mst1, mtl1, mug174,
orc1, orc2, orc3, orc4, orc5, orc6, paf1, pcf11, pch1, pir2, pmh1, png2, pob3, pof4, pol1, prp2, prp24, prw1, psf1, psf2, psf3, pst1, pst2, pst3, ptr8,
rad15, rad4, raf1, raf2, rba50, rbx1, red1, red5, rik1, rmn1, rpb1, rpb10, rpb11, rpb2, rpb3, rpb4, rpb5, rpb6, rpb7, rpb9, rpc10, rvb1, rvb2, rxt2, rxt3,
sdc1, set1, set3, shg1, sir2, sld3, sld5, snt1, spb70, spf1, SPOM_SPAC1B3.02C, SPOM_SPAC222.18, spp1, spp2, spt16, spt4, spt5, spt6, ssl1, swc2, swc3, swc4, swc5, swd1, swd2,
swd3, swr1, taf1, taf10, taf11, taf12, taf13, taf2, taf3, taf4, taf5, taf51, taf6, taf7, taf8, taf9, tbp1, tcg1, tfa1, tfa2, tfb1, tfb2, tfb4, tfb5, tfb6,
tfg1, tfg2, tgs1, toa2, tpr1, tra2, vps71, yaf9

GO term: nucleoplasm
That part of the nuclear content other than the chromosomes or the nucleolus.
Identifier: GO:0005654
Parent terms: is a cellular anatomical structure; part of nuclear lumen
Child terms with annotated genes: histone deacetylase complex (41); nuclear pre-replicative complex (15); transcription elongation factor complex (21); nuclear body (21); DNA replication preinitiation complex (21); histone methyltransferase complex (14); nuclear DNA-directed RNA polymerase complex (55)
